Phenotype: mitochondrial DNA damage variant
Species: Caenorhabditis elegans
Database: WormBase phenotype annotations
Description: Any variation in the extent of mitochondrial DNA damage observed compared to controls.
Identifier: WBPhenotype:0002430
Parent terms: is a DNA metabolism variant

Genes whose perturbation gives this phenotype (3):
- glp-1 (glp-1/Notch intracellular domain): (allele) WBPaper00041209
- pdr-1 (E3 ubiquitin-protein ligase parkin;RBR-type E3 ubiquitin transferase;Ubiquitin-like domain-containing protein): (allele) WBPaper00064562
- fzo-1 (Transmembrane GTPase fzo-1): (allele) WBPaper00062487
